Organism: Homo sapiens
Source: ChEA3 tissue library, osteoblast
Content: genes co-expressed with the factor in samples of this tissue

Co-expressed genes (300):
SNRPEP9, LRRC74A, MEI1, RP11-393N4.1, ZSWIM5P3, RP11-807H22.5, AC093166.3, PSMA6P4, BMP10, RP11-42O15.2, MS4A8, GOLGA6L7, PZP, AIFM1P1, CH507-254M2.4, NOX3, AC018755.18, WFDC8, ASGR2, OR55B1P, PGA3, CDH7, BSNDP4, IGLV4-3, AC019109.1,
AC068042.1, FAM166AP5, IFNWP15, IGHV3-73, KLF3P2, KRTAP10-10, NANOGP2, NDUFB9P3, OR10H1, OR4L1, OR8A2P, RP11-453O22.1, RP11-521P1.1, RP4-614C10.5, ZFYVE9P1, OR2Y1, RP11-536C10.14, CKBP1, HSD17B13, VCX3A, CUX2, TRIM40, OR2T3, SLC4A1APP2, TAS1R2,
ACTRT1, RP11-8P13.1, KRTAP19-2, RP11-185O21.1, RP11-96J19.4, RP11-983G14.5, SSX8P, FFAR3, PPP1R26P4, CST9L, IL9RP2, KRTAP10-1, OR51G1, AHCYP5, OR2AT1P, CTB-52I2.3, VAV1, KIR2DL4, LA16C-60G3.7, ZNF366, SCN4A, PRR20C, OR7E41P, OR8B2, RP11-560A7.1,
RP11-822E23.5, OR10H2, PRR20A, PRR20B, PRR20D, PRR20E, SALL4P2, IGLL5, BEND2, AC079325.5, AP006294.2, C10orf120, CTD-3187F8.12, CYB5AP4, GLT6D1, KRTAP19-4, NMNAT1P2, NMS, OPN1MW3, OR4K6P, OR56A3, OR7A10, PRSS38, RARRES2P3, RP11-112L18.1,
RP11-447E20.1, RP11-53M11.5, RP11-548K12.9, SLC2AXP1, SPINT3, MUC17, CNN2P3, KRTAP12-1, CYP8B1, NIFKP8, KRT18P67, RP11-22N12.2, CDK5P1, CH17-53B9.4, MUC16, GP2, CD3D, OR56A4, TCP11X2, OR2Z1, FOXN4, LRRTM4, SALL1P1, OR7E25P, VN2R3P,
RP11-223J15.2, MUC22, IGHE, PRR23B, ACTRT2, GUSBP10, RP11-388M20.7, OTOP3, CTB-88F18.2, RP11-12A20.6, PGBP, GPR142, AKAP8P1, SIGLEC20P, RP1L1, EPHA10, TCAM1P, GPX5, PGLYRP2, DDX39AP1, USP17L22, AC079776.6, AC105443.2, AC113618.2, AC134915.1,
AF146191.8, AFM, ACNATP, BMI1P1, CABP2, CH17-223I5.1, CHEK2P3, CT45A2, CT45A8, CTC-457E21.7, CTD-2343P13.1, DUX4L8, ELL2P2, ELL2P3, GZMOP, HBBP1, IGKV2-18, IGLV2-11, KRT8P30, KRT8P37, KRTAP6-3, KRTAP9-2, LY6G6F, LYZL4, MARK2P13,
MBD3L1, OBP2B, OR10AK1P, OR13K1P, OR2B4P, OR2G1P, OR3A4P, OR4C1P, OR4K16P, OR52J1P, OR7G2, OR9G3P, PGBD4P6, PHOX2B, PLA2G12AP2, POLR2LP1, RP11-1082I11.2, RP11-12D5.2, RP11-142C4.5, RP11-19N8.6, RP11-281B1.2, RP11-286H14.1, RP11-348M3.6, RP11-419L9.1, RP11-424E7.6,
RP11-5A11.1, RP11-753E22.3, RP11-75N20.2, RP4-800O15.3, RP6-29D12.2, SAGE3P, SERBP1P4, SETP15, SNAPC5P1, SPATA16, SPATA31A5, TMEM97P2, TRIM51EP, UBDP1, UBQLN1P1, VN1R36P, XXBAC-BPG16N22.5, ZNF70P1, ABC7-481722F1.1, ABC9-43961700F1.1, AC000111.4, AC004006.2, AC005034.2, AC005255.6, AC005626.3,
AC007136.1, AC007568.1, AC009965.1, AC010095.6, AC011233.2, AC011513.3, AC016561.1, AC018693.5, AC068831.12, AC073143.1, AC073464.6, AC078899.4, AC078974.2, AC087499.9, AC090955.5, AC092570.1, AC093698.4, AC104306.4, AC104389.32, AC104698.2, AC104843.4, AC114973.1, AC117947.1, AC130464.1, AC136352.1,
AC136616.2, AC144838.3, AF003529.2, AF238378.7, AGGF1P4, AGGF1P7, AL133247.3, AL591704.7, AL591704.9, ANKRD26P2, AP000350.7, AP000358.5, AP000648.6, AP003385.2, APOBEC1, APOBEC3AP1, ARHGAP42P3, ARL2BPP1, ARL2BPP5, ARL2BPP7, ATP8A2P1, BCAS2P3, BIRC8, BMP15, BNIP3P31,
BSPH1, C1QBPP1, C2orf69P4, CARTPT, CATSPER4, CCNB1IP1P2, CCT4P1, CD24P2, CEACAM4, CH17-118O6.4, CH17-219N22.1, CH17-60O17.5, CH507-236L23.4, CHMP1AP1, CLEC6A, CLRN2, CRIP1P4, CRYGC, CTA-150C2.20, CTAG1B, CTB-23I7.2, CTB-95B16.1, CTBP2P1, CTC-360J11.6, CTC-447K7.1

Transcription factor: TGIF2LX (TGFB induced factor homeobox 2 like X-linked)
